# increased erythrocyte protoporphyrin level

Organism: Mus musculus (genes given as human orthologs)
Source: Harmonizome dataset MPO Gene-Phenotype Associations
Set type: phenotype
Association: gene-phenotype associations from phenotyping studies of knockout mice
Measurement: association by various assays depending on phenotype

an accumulation of the intermediates of heme biosynthesis in red blood cells (Mammalian Phenotype Ontology, MP_0011188)

Genes (9):
- FECH (ferrochelatase)
- SPTA1 (spectrin alpha, erythrocytic 1)
- EXOC6 (exocyst complex component 6)
- SPTB (spectrin beta, erythrocytic)
- KIT (KIT proto-oncogene, receptor tyrosine kinase)
- ANK1 (ankyrin 1)
- HEPH (hephaestin)
- SLC11A2 (solute carrier family 11 member 2)
- KITLG (KIT ligand)

Link: http://www.informatics.jax.org/searches/Phat.cgi?id=MP:0011188
